Organism: Drosophila melanogaster
Source: FlyBase phenotype annotations (phenotypic class, or the anatomical structure affected)

Genes whose perturbation gives this phenotype (1):
- tsh (teashirt): tsh<md621> PMID:10842058

Phenotype: prothoracic coxal trichoid sensillum
Any trichoid sensillum (FBbt:00005184) that is part of some prothoracic coxa (FBbt:00004664).
Identifier: FBbt:00004255
Synonyms: prothoracic coxal sensillum trichodeum
Parent terms: is a prothoracic leg sensillum; is a trichoid sensillum; part of prothoracic coxa
